intracellular monoatomic cation homeostasis
Escherichia coli K-12, Gene Ontology annotations

A homeostatic process involved in the maintenance of a steady state level of monoatomic cations within a cell. Monatomic cations (also called simple cations) are cations consisting of exactly one atom.

Identifier: GO:0030003
Synonyms: cellular monoatomic cation homeostasis
Parent terms: is a intracellular monoatomic ion homeostasis; is a monoatomic cation homeostasis
Child terms with annotated genes: intracellular calcium ion homeostasis (1); intracellular copper ion homeostasis (4); intracellular iron ion homeostasis (52); intracellular zinc ion homeostasis (3); intracellular potassium ion homeostasis (1); intracellular manganese ion homeostasis (3); intracellular nickel ion homeostasis (1); regulation of intracellular pH (10)
Aspect: biological process
Evidence codes: NAS non-traceable author statement

Genes annotated directly (4):
- exbB (Ton complex subunit ExbB): involved in, NAS PMID:20420522
- pqqU (pyrroloquinoline quinone outer membrane transporter): involved in, NAS PMID:20420522
- tonB (Ton complex subunit TonB): involved in, NAS PMID:20420522
- exbD (Ton complex subunit ExbD): involved in, NAS PMID:20420522

Complexes and other annotated entities (1):
- Uncharacterized yncD-DHBS outer membrane transporter complex: involved in, NAS PMID:20420522

Further genes annotated to more specific terms (69):
cirA, ccmD, fecE, feoC, rpoA, ibaG, yjcE, nfuA, gadC, kefC, fepE, rpoC, fepD, fecA, kefG, bolA, gadA, cvrA, cusA, zinT, yrbG, fhuD, fecC, adiA, grxD,
cusF, zntA, ccmB, fecI, rcnA, fiu, ccmA, mntS, efeB, fecB, fecD, gadB, zupT, fecR, fepG, bfr, iscU, rpoB, fhuA, fepC, fetB, ccmC, fhuB, feoB, fepA,
nhaA, mntP, kefF, cusB, fhuF, mntH, fetA, nfeF, ccmE, ybiX, fepB, rpoZ, kefB, cusC, fhuC, fhuE, fieF, ftnA, fes
